Organism: Candida dubliniensis CD36
Source: Gene Ontology annotations
Aspect: molecular function
Evidence codes: IEA electronic annotation

Genes annotated directly (1):
- CD36_86680 (uncharacterized protein): enables, IEA

GO term: chloride:monoatomic cation symporter activity
Enables the transfer of a solute or solutes from one side of a membrane to the other according to the reaction: cation(out) + Cl-(out) = cation(in) + Cl-(in).
Identifier: GO:0015377
Parent terms: is a chloride transmembrane transporter activity; is a monoatomic anion:monoatomic cation symporter activity
